Organism: Canis lupus familiaris
Source: Gene Ontology annotations
Aspect: molecular function
Evidence codes: IBA biological aspect of ancestor; IEA electronic annotation

Genes annotated directly (4):
- HMGA1 (high mobility group AT-hook 1): enables, IBA; IEA
- LIN54 (lin-54 DREAM MuvB core complex component): enables, IEA
- H1-0 (H1.0 linker histone): enables, IEA
- HAND2 (heart and neural crest derivatives expressed 2): enables, IEA

GO term: minor groove of adenine-thymine-rich DNA binding
Binding to a DNA structure formed by the minor groove of adenine-thymine-rich DNA regions. Examples of proteins having this function are AT-rich interaction domain (ARID)-containing proteins.
Identifier: GO:0003680
Synonyms: AT binding; AT DNA binding; AT-rich DNA binding
Parent terms: is a DNA secondary structure binding
